MP_ABNORMAL_INNER_HAIR_CELL_SYNAPTIC_RIBBON_MORPHOLOGY
Mus musculus, MSigDB 2026.2.Mm, Mammalian Phenotype Ontology

any structural anomaly in the presynaptic active zone of mature cochlear IHCs which usually contain a single synaptic ribbon, i.e. a submicrometer, electron-dense structure tethering synaptic vesicles; each spiral ganglion neuron receives input from only one IHC synapse

Exact source: MP:0004562

Members (8):
Bsn, Cacna1d, Nptn, Otof, P2rx2, Pax8, Pknox2, Slc17a8
